Organism: Homo sapiens
Source: Enrichr library BioPlex 2017
Set type: proteins that physically interact with the named protein or belong to its complex
Resource: http://bioplex.hms.harvard.edu/

Genes (18):
ADAM30, C1QB, CD164L2, CD79A, EXOSC7, EXT2, GRPR, LRFN4, MPPE1, P2RX5, PACC1, PCDHB11, PCDHGB1, PLA2G10, POMK, PVR, RFTN2, SCN3B

Gene list: USP30
